Organism: Homo sapiens
Source: Gene Ontology annotations
Aspect: biological process
Evidence codes: IEA electronic annotation; IMP mutant phenotype; IPI physical interaction

Genes annotated directly (2):
- APP (amyloid beta precursor protein): involved in, IMP (occurs in brain; has input APP; has output ComplexPortal:CPX-1120; has output ComplexPortal:CPX-1062) PMID:19660551; IPI with APP (occurs in brain; has input APP; has output ComplexPortal:CPX-1120; has output ComplexPortal:CPX-1062) PMID:19660551
- CD74 (CD74 molecule): involved in, IEA

Further genes annotated to more specific terms (16):
- CLYBL (citramalyl-CoA lyase)
- STEAP4 (STEAP4 metalloreductase)
- PXDN (peroxidasin)
- MIF (macrophage migration inhibitory factor)
- ITLN1 (intelectin 1)
- SCARA5 (scavenger receptor class A member 5)
- ALOX5AP (arachidonate 5-lipoxygenase activating protein)
- SIGMAR1 (sigma receptor chaperone 1)
- SLC1A2 (solute carrier family 1 member 2)
- HLA-G (major histocompatibility complex, class I, G)
- CDADC1 (cytidine and dCMP deaminase domain containing 1)
- P2RX7 (purinergic receptor P2X 7)
- PNPT1 (polyribonucleotide nucleotidyltransferase 1)
- SLC1A5 (solute carrier family 1 member 5)
- MLKL (mixed lineage kinase domain like pseudokinase)
- P2RX3 (purinergic receptor P2X 3)

GO term: protein trimerization
The formation of a protein trimer, a macromolecular structure consisting of three noncovalently associated identical or nonidentical subunits.
Identifier: GO:0070206
Synonyms: protein trimer assembly; protein trimer biosynthesis; protein trimer biosynthetic process; protein trimer formation
Parent terms: is a protein complex oligomerization
Child terms with annotated genes: protein homotrimerization (16)
